Double inlet right ventricle
Homo sapiens, Human Phenotype Ontology gene annotations

The condition in which both atria are joined to the right ventricle each by its own atrioventricular valve. Usually, the left ventricle is hypoplastic.

Identifier: HP:0011556
Parent terms: is a Single ventricle; is a Double inlet atrioventricular connection

Genes with this phenotype in their diseases (1):
- CIROP (ciliated left-right organizer metallopeptidase): visceral heterotaxy 12 (OMIM:619702, 1/21)
